MP:0003076 increased susceptibility to ischemic brain injury
Mus musculus, Enrichr library MGI Mammalian Phenotype 2017

Set type: genes associated with a phenotype

Genes (15):
Tmbim6 Cacna1a Ndrg4 Notch3 Gsn Nfe2l2 Hspa1b Plp2 Entpd1 Cnr1 Hyou1 Stip1 Cd1d1 Ung Kcnk2
